Structure: pinna mesenchyme
Species: Mus musculus
Database: Alliance of Genome Resources curated wild-type expression
Identifier: EMAPA:17591
Parent terms: is a ear mesenchyme; part of pinna
Child terms with annotated genes: pinna mesenchyme condensation (4); pinna cartilage condensation (2)
Aspect: anatomical structure

Genes expressed here (6):
- Dct (dopachrome tautomerase): (TS21, RNA in situ) PMID:7619726
- Ednrb (endothelin receptor type B): (TS20, knock-in reporter) PMID:12812796
- Efnb1 (ephrin B1): (TS21, RNA in situ) PMID:7649373
- Nefm (neurofilament, medium polypeptide): (TS21, immunohistochemistry) PMID:27287804; (TS20, immunohistochemistry) PMID:27287804
- Nnat (neuronatin): (TS21, RNA in situ) PMID:7556909
- Tgfbr2 (transforming growth factor, beta receptor II): (TS23, RNA in situ) PMID:8541216

Further genes annotated to more specific terms (6):
Bmp5, Crim1, Dusp7, Fat1, Msx1, Tnfrsf19
